Transcription factor: ZSCAN21 (zinc finger and SCAN domain containing 21)
Species: Homo sapiens
Database: ChEA3, Enrichr query co-occurrence library
Content: the 300 genes that most often appear with the factor in gene lists submitted for enrichment analysis

Co-occurring genes (299):
BHLHE40, PXDN, EGR1, NCOA3, PDPK1, DNPEP, ITM2C, PKN1, HOOK2, POLR1B, CTDSP2, LRIG1, DUSP12, COLEC11, HOOK1, CDKN1A, PIGU, DDIT4, ATF3, FOS, BTG2, POLR1G, ZKSCAN1, PRNP, JUN,
FEM1C, AURKB, TRAF3, CHEK2, ID2, CHD6, ZNF3, SOX4, DDOST, TXNIP, ID3, FZD9, HBP1, CCNG2, KLF6, EPRS1, DMTF1, PITRM1, ARID5B, GADD45B, HHAT, VIM, TSC22D1, VEGFA, DDR2,
ERRFI1, MCM7, MRPS7, OSER1, KLHL24, HECA, MLF2, SMIM29, MRTFA, FANCA, TOB1, DDAH2, DUSP6, PPP1R15A, FLNB, MELTF, ZFP36, TSC22D3, CELSR1, SOCS2, KDM5B, SRCAP, INSIG1, GADD45A, PTP4A3,
CITED2, H1-0, HSPA8, NFIL3, KLF10, SGK3, GATD3, JUNB, FBXO32, FOSL2, MTF2, IER2, WSB1, PLPPR3, DLEC1, PCDHB16, SESN1, GTPBP4, DHX8, CCN2, POPDC1, DDIT3, FADS1, EFNA2, SERPINB8,
TPM1, PRIM1, SLC38A2, RELB, MRPS12, KLF9, STAT1, ZBTB20, MARCKSL1, GABARAPL1, BTG1, SQSTM1, TOP2A, TGIF1, MRPL41, SRSF6, SERTAD1, FKBP5, ABCB1, NR4A1, SLC2A1, ID1, DNAJB6, FGFR1, SIRT1,
VSIG2, MAFF, NEURL1, KLF11, SRSF7, ZFP36L2, CIRBP, RND3, IRS2, SLC39A10, CNN3, ZFP36L1, SOAT2, LPIN1, ZFHX3, PATZ1, CXXC5, GDF15, BMAL1, PGAP3, ARRDC3, IER3, ZMAT3, HYAL1, POLR2D,
TINAGL1, ST3GAL5, IRF2BP2, RBM5, FOXO3, SGK1, PGF, LGALSL, MEF2C, CXADR, KDM2B, FDFT1, NDRG1, ADAMTS1, NPPC, ZNF292, TES, ZBTB16, IRF1, PPM1D, VEZF1, BCL6, PCNA, PRKCSH, HMGB2,
CSRNP1, GNPDA1, SATB1, RNF4, ZNF260, JMJD1C, GADD45G, BNIP3L, MYC, CREM, ZFAND2A, RHOB, KMT5B, RGS2, ZKSCAN5, DUSP4, SLC7A5, JMY, ETV5, IER5, UBC, ATF4, TNFRSF12A, SLC29A1, ABCA1,
CSRP2, CBLL1, NFKBIZ, ETS2, IFIT3, IVNS1ABP, MXD4, KDM3A, MEST, BANP, EGR2, PLK2, NEDD4L, JARID2, HNRNPU, NOL6, RRM2, CEBPB, RCC2, ASNS, ZSCAN2, CDC25A, SMAD7, MCM6, ENAH,
ELOVL6, SLC38A1, AKAP12, TMPO, H1-2, LONP1, MSH6, STAT3, FABP5P1, CUX1, TNFAIP3, CSTB, KPNA2, ENC1, LIMA1, RERE, STMN1, CADPS2, GPT2, DPYSL2, ZMIZ1, MTSS1, YPEL5, ARHGEF2, NASP,
IFRD1, NRIP1, SLC25A21, PIM3, MCM3, PFKFB3, MAFB, ACTB, GC, IDH2, IRF7, GJA1, CDC42EP4, NFKBIA, ABHD4, HMGCS1, TRIM8, CCN1, NFIB, KLF4, SESN2, TEAD1, NAPSA, BCLAF1, ZFP62,
EIF1, DNAJB9, ATOSA, HES6, EZH2, CCND1, MTUS1, RREB1, MYLIP, LGALS1, SDC4, ECT2, CCNL2, KLF3, CCND2, CTNNB1, VLDLR, S100A6, LRRFIP1, ZFP90, FYN, PHLDA1, LUC7L3, FZD2
